glycoprotein endo-alpha-1,2-mannosidase activity
Gallus gallus, Gene Ontology annotations

Catalysis of the hydrolysis of the terminal alpha-glucosyl-(1,3)-mannosyl unit from Glc-Man(9)-(GlcNAc)(2) oligosaccharide component of the glycoprotein produced in the Golgi membrane.

Identifier: GO:0004569
Parent terms: is a alpha-mannosidase activity
Aspect: molecular function
Evidence codes: IEA electronic annotation

Genes annotated directly (1):
- MANEA (mannosidase endo-alpha): enables, IEA
